Organism: Homo sapiens
Source: Rat Genome Database disease ontology annotations
Evidence codes: EXP inferred from experiment; IAGP association of genotype and phenotype; IEA electronic annotation; IEP expression pattern; ISO sequence orthology

Genes annotated directly (141):
- CFB (complement factor B): EXP from CTD PMID:35999755
- CXCL8 (C-X-C motif chemokine ligand 8): EXP from CTD PMID:12133438
- SLC26A3 (solute carrier family 26 member 3): EXP from CTD PMID:19915573
- LTF (lactotransferrin): EXP from CTD PMID:16640825
- DNAH11 (dynein axonemal heavy chain 11): IAGP from ClinVar PMID:28492532
- CDH1 (cadherin 1): EXP from CTD PMID:19915572
- SELP (selectin P): IEP PMID:21526498
- DAP (death associated protein): EXP from CTD PMID:21297633
- NOD2 (nucleotide binding oligomerization domain containing 2): EXP from CTD PMID:20452301
- CCR6 (C-C motif chemokine receptor 6): EXP from CTD PMID:16306769
- IL12B (interleukin 12B): EXP from CTD PMID:18438406
- ORMDL3 (ORMDL sphingolipid biosynthesis regulator 3): EXP from CTD PMID:20228799
- VIPR1 (vasoactive intestinal peptide receptor 1): IEP PMID:17611633
- MST1 (macrophage stimulating 1): EXP from CTD PMID:18438406
- ALPI (alkaline phosphatase, intestinal): IEP PMID:22783049
- CARD9 (caspase recruitment domain family member 9): EXP from CTD PMID:20228799
- MUC2 (mucin 2, oligomeric mucus/gel-forming): ISO PMID:12870797
- GPR65 (G protein-coupled receptor 65): EXP from CTD PMID:30616622
- ICAM1 (intercellular adhesion molecule 1): EXP from CTD PMID:15553846; ISO PMID:20584104
- SELL (selectin L): IAGP PMID:19212205
- PON3 (paraoxonase 3): IEP PMID:17664137
- HNF1A (HNF1 homeobox A): IAGP from ClinVar PMID:11272211
- CCR3 (C-C motif chemokine receptor 3): IEP PMID:21077277
- ECM1 (extracellular matrix protein 1): EXP from CTD PMID:18438406
- FLNA (filamin A): IAGP from ClinVar PMID:28492532
- GC (GC vitamin D binding protein): susceptibility, IAGP PMID:21832969
- DUOX2 (dual oxidase 2): IEP PMID:19759286
- ACSM3 (acyl-CoA synthetase medium chain family member 3): IEP PMID:21987487
- ALOX12 (arachidonate 12-lipoxygenase, 12S type): IEP PMID:7679252
- LSP1 (lymphocyte specific protein 1): EXP from CTD PMID:21297633
- ADRB2 (adrenoceptor beta 2): ISO PMID:22772914
- CXCR1 (C-X-C motif chemokine receptor 1): EXP from CTD PMID:21297633
- TNFSF15 (TNF superfamily member 15): EXP from CTD PMID:20228799
- IGF2 (insulin like growth factor 2): disease progression, IEP PMID:16088202
- GHRL (ghrelin and obestatin prepropeptide): EXP from CTD PMID:19617644
- HNF4A (hepatocyte nuclear factor 4 alpha): EXP from CTD PMID:19915572
- CDH3 (cadherin 3): EXP from CTD PMID:19915572
- F2 (coagulation factor II, thrombin): IEP PMID:21593018
- ESR2 (estrogen receptor 2): IEP PMID:21252046
- AQP7 (aquaporin 7): severity, IEP PMID:15338270
- CXCR3 (C-X-C motif chemokine receptor 3): IEP PMID:21087446
- PON1 (paraoxonase 1): IEP PMID:17664137
- ADCY7 (adenylate cyclase 7): EXP from CTD PMID:28067910
- CCL7 (C-C motif chemokine ligand 7): IEP PMID:10433925
- CXCR2 (C-X-C motif chemokine receptor 2): EXP from CTD PMID:21297633
- BCL6 (BCL6 transcription repressor): EXP from CTD PMID:38164749
- LAMB1 (laminin subunit beta 1): EXP from CTD PMID:19915572
- CCDC39 (coiled-coil domain 39 molecular ruler complex subunit): IAGP from ClinVar PMID:21131972
- VEGFA (vascular endothelial growth factor A): IEP PMID:19013462
- FAS (Fas cell surface death receptor): treatment, ISO PMID:30122878
- YTHDC1 (YTH N6-methyladenosine RNA binding protein C1): EXP from CTD PMID:40772592
- COL6A3 (collagen type VI alpha 3 chain): IEP PMID:32245981
- GCK (glucokinase): IAGP from ClinVar PMID:19884385
- SPHK1 (sphingosine kinase 1): EXP from CTD PMID:24055189
- DPEP1 (dipeptidase 1): EXP from CTD PMID:35999755
- ADIPOQ (adiponectin, C1Q and collagen domain containing): IEP PMID:16432373
- IRF4 (interferon regulatory factor 4): EXP from CTD PMID:38164749
- IL17F (interleukin 17F): treatment, ISO PMID:32202709
- CPA1 (carboxypeptidase A1): IAGP from ClinVar PMID:23955596
- IL33 (interleukin 33): IEP PMID:25112700 | severity, IEP PMID:21037074 | treatment, ISO PMID:28802904
- RIPK2 (receptor interacting serine/threonine kinase 2): EXP from CTD PMID:20452301
- CXCR4 (C-X-C motif chemokine receptor 4): IEP PMID:21087446
- IRF5 (interferon regulatory factor 5): EXP from CTD PMID:21297633
- EPHB2 (EPH receptor B2): ameliorates, ISO PMID:33722292
- PSMG1 (proteasome assembly chaperone 1): EXP from CTD PMID:20228799
- HSPA4 (heat shock protein family A (Hsp70) member 4): IEP PMID:22297444
- TP53 (tumor protein p53): IEA from GAD PMID:15118671
- MPO (myeloperoxidase): EXP from CTD PMID:20380826
- ABCB4 (ATP binding cassette subfamily B member 4): IAGP from ClinVar PMID:25741868
- FUS (FUS DNA/RNA binding protein): IAGP from ClinVar PMID:19251627
- IL10 (interleukin 10): EXP from CTD PMID:18836448; IEP PMID:26660358; IEP PMID:28120341
- CCNY (cyclin Y): EXP from CTD PMID:18438405
- KIF21B (kinesin family member 21B): EXP from CTD PMID:20228799
- GSTT1 (glutathione S-transferase theta 1): IAGP PMID:26604430 | susceptibility, IAGP PMID:17565649
- MIR31 (microRNA 31): IEP PMID:29438285
- SLC11A1 (solute carrier family 11 member 1): EXP from CTD PMID:16059695; IAGP PMID:11929588; IAGP PMID:18340647
- IL1R2 (interleukin 1 receptor type 2): EXP from CTD PMID:21297633
- VIP (vasoactive intestinal peptide): severity, IEP PMID:22143367
- RELA (RELA proto-oncogene, NF-kB subunit): EXP from CTD PMID:15955209
- CDKN1A (cyclin dependent kinase inhibitor 1A): disease progression, IEP PMID:15743319
- PTGS2 (prostaglandin-endoperoxide synthase 2): ISO PMID:17429720
- APLN (apelin): IEP PMID:17391779
- HP (haptoglobin): EXP from CTD PMID:35999755
- DEFA5 (defensin alpha 5): EXP from CTD PMID:20452301
- AICDA (activation induced cytidine deaminase): IAGP from ClinVar PMID:28492532
- IL1RN (interleukin 1 receptor antagonist): IAGP PMID:8119534
- IL18RAP (interleukin 18 receptor accessory protein): EXP from CTD PMID:20228799
- HLA-DQB1 (major histocompatibility complex, class II, DQ beta 1): IAGP PMID:31038770
- GNA12 (G protein subunit alpha 12): EXP from CTD PMID:21297633
- NPSR1 (neuropeptide S receptor 1): susceptibility, IAGP PMID:22216302
- GPX2 (glutathione peroxidase 2): disease progression, IEP PMID:18479189
- MMP1 (matrix metallopeptidase 1): ISO PMID:18837084
- FGF7 (fibroblast growth factor 7): IEP PMID:9358773
- COL1A1 (collagen type I alpha 1 chain): IEP PMID:17939044
- BTNL2 (butyrophilin like 2): susceptibility, IAGP PMID:19659809
- DEFA6 (defensin alpha 6): EXP from CTD PMID:20452301
- MMP9 (matrix metallopeptidase 9): EXP from CTD PMID:22119283
- PTGER4 (prostaglandin E receptor 4): IAGP PMID:21818367
- ICOSLG (inducible T cell costimulator ligand): EXP from CTD PMID:20228799
- IGF1R (insulin like growth factor 1 receptor): IEP PMID:18938767
- IRGM (immunity related GTPase M): EXP from CTD PMID:20228799
- COL18A1 (collagen type XVIII alpha 1 chain): ISO PMID:17011522
- CCL20 (C-C motif chemokine ligand 20): EXP from CTD PMID:16306769 | treatment, ISO PMID:21887805
- HERC2 (HECT and RLD domain containing E3 ubiquitin protein ligase 2): EXP from CTD PMID:18438405
- MTRR (5-methyltetrahydrofolate-homocysteine methyltransferase reductase): susceptibility, IAGP PMID:21947961
- CASP3 (caspase 3): EXP from CTD PMID:24055189
- ABCB1 (ATP binding cassette subfamily B member 1): susceptibility, IAGP PMID:15505619
- ALB (albumin): EXP from CTD PMID:35999755
- POC1A (POC1 centriolar protein A): IAGP from ClinVar PMID:25741868
- CD40 (CD40 molecule): IEP PMID:20133813
- JAK2 (Janus kinase 2): EXP from CTD PMID:20228799; IAGP PMID:22269120
- CYP24A1 (cytochrome P450 family 24 subfamily A member 1): susceptibility, IAGP PMID:28811712
- IL17REL (interleukin 17 receptor E like): EXP from CTD PMID:20228798
- CHRNA7 (cholinergic receptor nicotinic alpha 7 subunit): IEP PMID:27051591
- TNF (tumor necrosis factor): EXP from CTD PMID:19617644; IEP PMID:28120341; ISO PMID:24812904 | treatment, ISO PMID:25204186
- IKZF1 (IKAROS family zinc finger 1): EXP from CTD PMID:20228799
- C3 (complement C3): EXP from CTD PMID:35999755
- NKX2-3 (NK2 homeobox 3): EXP from CTD PMID:18438405
- THBD (thrombomodulin): IEP PMID:17557119
- MASP2 (MBL associated serine protease 2): EXP from CTD PMID:12904520
- STAT3 (signal transducer and activator of transcription 3): EXP from CTD PMID:18438405; IAGP PMID:22269120
- ARPC2 (actin related protein 2/3 complex subunit 2): EXP from CTD PMID:18836448
- IL1B (interleukin 1 beta): EXP from CTD PMID:12133438; ISO PMID:24812904
- BRINP3 (BMP/retinoic acid inducible neural specific 3): IEP PMID:25171508
- HTRA1 (HtrA serine peptidase 1): IEP PMID:28586045
- HNMT (histamine N-methyltransferase): IEP PMID:18340362
- PTPN2 (protein tyrosine phosphatase non-receptor type 2): EXP from CTD PMID:18438405
- FASLG (Fas ligand): treatment, ISO PMID:30122878
- PRDM1 (PR/SET domain 1): EXP from CTD PMID:21297633
- KDR (kinase insert domain receptor): IEP PMID:19013462
- FCGR2A (Fc gamma receptor IIa): EXP from CTD PMID:19915573; IAGP PMID:19915573 | susceptibility, IAGP PMID:20848524
- VCAM1 (vascular cell adhesion molecule 1): EXP from CTD PMID:15553846
- APOA4 (apolipoprotein A4): EXP from CTD PMID:35999755 | severity, IAGP PMID:17206692
- GSTM1 (glutathione S-transferase mu 1): IAGP PMID:26604430; IAGP PMID:28626742 | susceptibility, IAGP PMID:17565649
- GPX1 (glutathione peroxidase 1): IEP PMID:20186929
- IL7R (interleukin 7 receptor): EXP from CTD PMID:21297633
- MIR155 (microRNA 155): IEP PMID:29325325; IEP PMID:29438285; IEP PMID:29668922; 1 more
- PTGS1 (prostaglandin-endoperoxide synthase 1): ISO PMID:17429720
- IL23R (interleukin 23 receptor): EXP from CTD PMID:17068223; IAGP PMID:23093364
- TNFAIP3 (TNF alpha induced protein 3): severity, IEP PMID:28842689
- HLA-DRB1 (major histocompatibility complex, class II, DR beta 1): EXP from CTD PMID:25559196

Genes annotated directly: IAGP from ClinVar (5):
- ARX (aristaless related homeobox)
- CACNA1D (calcium voltage-gated channel subunit alpha1 D)
- ELOVL5 (ELOVL fatty acid elongase 5)
- EP300 (EP300 lysine acetyltransferase)
- SIN3A (SIN3 transcription regulator family member A)

Disease: ulcerative colitis
A colitis that is predominantly confined to the mucosa located in colon and includes characteristic ulcers, or open sores.
Identifier: DOID:8577
Synonyms: colitis gravis; Idiopathic Proctocolitis; inflammatory bowel disease, ulcerative colitis type
Parent terms: is a autoimmune disease of gastrointestinal tract; is a colitis; is a primary immunodeficiency disease
